pityriasis rubra pilaris
Danio rerio, Alliance of Genome Resources disease annotations

A skin disease that is characterized by hyperkeratotic follicular papules coalescing into orange-red scaly plaques, islands of sparing, and palmoplantar keratoderma.

Identifier: DOID:9212
Synonyms: Devergie's disease; PRP
Parent terms: is a Pityriasis
Evidence codes: IEA electronic annotation

Associated genes (1):
- card14 (caspase recruitment domain family, member 14): implicated via orthology, IEA based on CARD14 (Hsa), Card14 (Mmu)
